# G protein subunits alpha, group i (GNAI)

Organism: Homo sapiens
Source: HGNC gene groups

This family consists of the G protein alpha subunit group I (inhibitory), which includes G alpha-I, G alpha-O, G alpha-T and G alpha-Z. G alpha-I proteins were originally identified by their receptor-mediated inhibition of the cAMP-generating enzyme adenylyl cyclase.

Members (8):
GNAI1, GNAI2, GNAI3, GNAO1, GNAT1, GNAT2, GNAT3, GNAZ

Identifier: HGNC group 1428
Parent terms: subgroup of G protein subunits alpha (GNA)
